Organism: Homo sapiens
Source: Enrichr library Virus-Host PPI P-HIPSTer 2020
Set type: human proteins that interact, or are predicted to interact, with a virus or viral protein
Resource: http://phipster.org/

Genes (62):
ABCC8, UBB, ABCA9, OPA1, ATM, ABCF2, ABCB11, ABCG8, ABCA3, VCP, ABCG1, TAP2, ABCA10, MSN, EZR, BRCA1, UBD, ABCC5, ABCC12, HSPA5, ABCC9, ISG15, ABCA8, CDK2, TAP1,
SUMO1, TK1, STAT1, CBL, ABCA13, ABCE1, ABCA12, ABCA7, GRB2, ABCB4, RAD23B, ESR1, SRC, TERF2, APP, ABCA6, ABCC11, ABCC1, ABCD2, MSH2, ABCC10, ABCF3, ABCA1, NBR1, ABCC6,
BAG3, PSMD4, VCAM1, SUMO2, ABCC3, CFTR, SIRT1, UBC, HSPA4, ABCC2, CSNK2A1, FN1

Gene list: Human adenovirus 11+34 encapsidation protein IVa2 (gene: IVa2)
